Organism: Homo sapiens
Source: ChEA3 tissue library, urinary
Content: genes co-expressed with the factor in samples of this tissue

Co-expressed genes (300):
ELF3, PIK3C2B, GATA3, ARHGAP23, TNFAIP2, NHSL3, DTX4, WNT7B, SRC, ARHGAP27, FOXA1, TNFRSF21, S100P, TMEM184A, KRT19, RAI1, VILL, PTK6, SHROOM1, HS6ST3, CDC42BPG, CORO2A, MYH14, FAM174B, OVOL1,
RBBP8NL, PROM2, SMIM22, BMP3, HS3ST1, ATP8B1, CYP4F12, TMC4, FGD3, BCAS1, GRHL2, RP11-19N8.2, INAVA, BICDL2, SACK1H, TRAK1, CDC50B, PLCD3, SSH3, PLEKHA7, LAMA5, EDARADD, EVPL, FGFR3, CAPN1,
SLC29A3, MMEL1, KLF5, SAMD12, TOM1L2, THEM6, GPR78, MSX2, CNKSR1, TMC6, ADGRF1, OVOL2, SLC39A11, ACOX3, OSBPL2, VIPR1, LRATD1, FER1L4, UNC93B1, NTF4, ESRP2, IGKV2OR2-10, BLCAP, EPN3, GMIP,
ST3GAL5, VSIG2, AC093162.5, IKZF2, RAPGEFL1, WNT6, TFAP2C, RP11-81M19.3, SERINC5, VGLL1, EHF, TRERF1, TRIM31, NIPAL1, ERBB3, SRMS, KRT87P, PPARG, ALOX5, TACSTD2, NECTIN1, ZNF552, PABPC1, PPP1R3D, MOB3C,
CARD11, LPCAT4, B3GALT4, MAP3K5, FXYD3, RXRA, C6orf132, CBLC, CLDN4, RARG, ARFGEF3, SGPL1, AKAP8P1, ANXA11, IDH1, PTPRU, TJP3, PCED1CP, PTGER4, RP11-205A8.3, PLCD1, TBX3, RHBDL2, TMEM63A, MYCL,
SLC16A8, FOSL2, MAPK13, RIPK4, UPK3B, PLXNA1, MST1R, SREBF1, RAB25, PRSS22, DIPK2A, SERINC2, PRR15, KRT17P1, FSTL4, ANKMY1, WNT10A, KCNH4, RPL37P1, RP11-326L17.1, SPINT1, TRPM4, DHRS2, RNF223, PTPRS,
TNK2, LRRC1, ENTPD3, UPK1A, CAMK2G, ZNF385A, PLEKHG6, EMP2, DTX2, PLEKHH3, CDH1, C1orf116, SNX33, DGKQ, ESRP1, MROH1, EHBP1L1, STK24, NRG4, USP31, RAP2B, ATP9A, ITPRIPL2, ST3GAL1, VSIR,
BNIP5, B3GNT3, ZDHHC20, ZNF440, AGR2, RP11-719K4.3, KLF3, ETV3, ARHGAP32, RP11-1166P10.1, MISP, PPP2R2B, PPP1R13L, TEKT5, RP11-757F18.3, OR4K7P, SEPTIN8, ACOXL, IQANK1, DNM2, ST3GAL4, LRP11, SH3BP1, TMPRSS4, SPIDR,
DUOX1, HPGD, CASQ1, TMC7, KRTAP5-9, CAB39L, MICAL2, BTBD16, PLEKHF2, CROT, FAM110C, SORL1, PTK2, FBLN1, ACER2, GBP2, DQX1, SYTL1, ACTL10, RAB15, DENND2D, SIDT1, TP63, UPK1B, MAST4,
SPOCD1, RP13-766D20.1, AP1G2, ACSL5, ID1, MPRIP, SH3TC2, PCDH1, ENGASE, PADI3, IL9R, NAALADL2, CNGA1, SIK1, PRICKLE4, EPHB6, AC004980.8, PLEC, IRS1, ITGB4, EPB41L1, CHMP4C, MLPH, CTNND1, QSOX1,
AP5B1, TRAPPC9, PRICKLE3, NCOA3, SIRAL2, RALGAPA2, DUOXA1, BROX, SLC49A4, IL20RA, MTUS2, POF1B, SDC1, STS, PLEKHS1, TTC22, TANC2, BHLHE41, GAS2L1P1, ZXDC, RNF128, RP11-462D18.2, ARL14, DUX4L50, LYPD6B,
CLMB, ATOH8, TMEM154, HID1, SHH, TRIM62, GKN1, RP11-295B17.6, MBOAT7, TMEM87B, CCSER1, IDUA, RP11-507K12.1, PLEKHM1, KHNYN, RP5-1049G16.4, NPAS2, GAK, NIPAL2, IFITM10, IRF6, SDR42E1, POU2AF2, CRIPTOP5, TBC1D3L

Transcription factor: FOXQ1 (forkhead box Q1)
